oxacillin
Homo sapiens, DSigDB

Evidence: text mining of abstracts

Genes named with it (4):
- KSR1 (kinase suppressor of ras 1): PMID 23042620, 21859333, 21491604, 20925591, 20036533, 24142792
- SUMF2 (sulfatase modifying factor 2): PMID 21194341, 23773775, 20525989, 21330413, 21222010, 21976769
- SLC7A1 (solute carrier family 7 member 1): PMID 20199231, 22441276, 20734887, 20622310, 21039985, 21771691
- SLC9A6 (solute carrier family 9 member A6): PMID 23047322, 24503507, 21701659, 23664775, 20189324, 23049822
